# HS294T

Organism: Homo sapiens
Source: Harmonizome dataset DepMap CRISPR Gene Dependency
Set type: cell line
Association: gene-cell line associations by sensitivity of cell line to gene knockdown
Measurement: relative cell proliferation

Melanoma cell line (Cancer Dependency Map)

Genes (638):
IRAK1, TAS2R3, TMEM140, S100A13, IL1R1, DENND2A, NIM1K, CPA1, SIRAL1, KRABD1, IMPA2, SOX6, UBN2, GIMAP5, MRGPRX2, MYD88, MNX1, SLC13A4, DCAF8L2, DSG1, FASTK, GRIN3A, FAM241B, AGBL3, ZNF398,
WEE2, KCNK18, AMH, ZNF699, TMEM266, SPOCK1, DUOX2, BAX, OR4X1, MGAM, P2RY13, IL1RAP, KLRG2, PDIA4, CIMAP1D, AKT3, HABP2, CLYBL, SPACA4, SYT8, MED12L, FGF9, TUBB2A, EGFLAM, RABEP2,
OR9A4, CLEC1A, POMGNT1, KCNA7, FRK, TRAF6, TAB3, BAG2, OPHN1, SDHAF3, TBX18, ST8SIA5, MTMR9, FAM78B, NTN3, GDPD3, SLC39A1, KDM1B, TOR1B, SOX5, CACNA1D, INVS, ZFAND6, MTMR6, ADGRG6,
SYTL1, IFIT1B, CDC42EP1, MDC1, FEM1B, MAP2K2, AGXT2, UPK1A, AHSA1, SAR1A, KLF14, ALDH1L1, FAM117B, LRGUK, NQO1, CFAP161, PIK3CB, TNNT1, ZMYM6, SFMBT2, KIF2A, SMARCD3, CCKAR, SPHK2, AHR,
CES5A, INPP5E, MMD, TLCD3A, YWHAB, KRT14, ASTN1, ZFAND3, IL11RA, FOXR1, FUS, DGUOK, PLA2G2A, ASB11, PROC, ZFP41, C19orf73, FAM110D, RFX6, OTUD7B, CXCL8, SERINC3, ZBTB48, IL6, ZNF862,
GMEB1, NPL, GRIK4, TMEM61, FEZ2, ASAP3, MARF1, KLHL34, ZNF513, EMSY, EPHB6, CYP7B1, OR51G2, PDZRN3, DCHS1, ARHGEF1, GSTA2, BRINP1, C2orf42, GLDN, RNF113B, TPMT, SENP1, ZNF462, C6orf141,
G3BP1, LHFPL5, KIRREL3, KLF8, GPBP1L1, FRRS1L, RARRES2, TOMM34, ST6GAL2, GJD2, TUB, PRMT3, CEACAM4, ALX1, TEX15, TCF24, GIMAP8, PLCE1, ABCB10, ARNT, STRIP2, SHISAL2B, BRAF, TSN, C1orf162,
CBY1, PLTP, FEZ1, RNF126, WFDC8, SMCO4, PKN1, SLC35F2, SPMIP9, CBX7, TRIM77, SLC9A8, PRSS16, LRP2, ADGRA2, BTN1A1, KHSRP, TAS2R60, OR2V2, TRAF7, SGSM1, DNAJC13, SALL4, LONRF3, FCRL3,
ZNF30, PSME3, SACS, TENT2, SHISA2, BNIP5, CCDC136, CDK5RAP1, KIF27, APOA5, CD40, APOBEC3C, ATP2C2, NR0B2, ILRUN, KLHDC1, MORF4L1, GRINA, MRGPRX1, HRCT1, OR2AT4, TMUB2, CTRB2, DOCK9, TECRL,
TMEM52B, ABCA8, AZU1, CHRNA5, GPR31, ADAMTS13, MYO5A, ATP2A3, LDB2, PRSS37, TAS2R4, HPS1, CCNT1, ACTL6B, MPV17, SOX10, QTRT1, CABP7, OR2A25, SULT1A2, RAB9B, NXPE4, CA8, KLF7, SCAF11,
PKP1, STBD1, CCDC142, IER3, DNAJB12, PRODH, NFKB1, ENO3, TRMT1, CUL7, ELOA, PTTG2, YWHAH, ARHGAP32, GAB2, TREML1, DEPP1, MAP3K7, CES1, CLEC18B, REV1, TBC1D32, TAOK3, BAG6, RXYLT1,
MAPK1, IRX5, FAM180A, TYRO3, ZNF367, SEPTIN4, PLS1, WDTC1, CD5L, BHMT2, CYB561D1, ADCK2, KDM5A, KIAA1614, LIF, USP12, PITPNM3, TMEM218, TTLL9, APBA1, TM2D2, ST3GAL3, EMC6, CHCHD7, MYL2,
TUBA4A, ARL6IP6, TRAM1, SYNGR1, LMOD3, CYP2A6, SOX21, CYP11B1, TRPM4, SLC36A4, EFHC2, CD1E, FAXDC2, SLC39A14, AKR1C4, ZG16, KDM7A, NMRAL1, CCNB1IP1, ABHD4, ICAM4, GABRG1, ZNF341, ARL14EP, OR2S2,
IPO8, GPCPD1, EGLN1, KBTBD8, C7orf33, FFAR1, SETDB2, ATXN2, MAP2K1, ZFR, BEND4, LY6G6C, TRIM62, PCNX1, NXN, CFAP410, BOD1L2, TLCD3B, STT3B, VMAC, DNAJB1, ASCL3, ZNFX1, CASP1, PPM1G,
PNMA8A, OR3A1, HLA-DMB, ST6GALNAC6, ZSWIM8, QRFPR, MAMDC2, PCDH7, POU1F1, PHF20L1, RGL3, TAGLN3, ASB10, SULT2A1, KCNJ4, OAS1, CD3D, MAPKAP1, ABHD10, ABI1, CIMAP3, SLC15A4, COL23A1, ATF7IP, ASB7,
PRSS21, CNBP, UNC13B, PAQR8, PITPNA, OR10G4, TXNDC9, APOE, EFS, SEZ6, PLA2G12A, P2RX4, RNF6, PLSCR2, PRR23B, PTPRZ1, FA2H, DRICH1, TUBB4A, ZNF169, GSG1L, HNRNPR, TM2D1, SLC2A13, H1-5,
CCDC6, PIAS4, RIPOR2, AKR1D1, AKIRIN1, CLDN25, SACK1E, BCL6, PTPRJ, OR51I1, ZNF283, ZCCHC2, LMBRD2, CEBPB, OMA1, EMC2, MLKL, ZEB2, MAF1, HLA-B, FBXW4, ZC3H12B, ZFYVE19, DOC2A, NCR2,
ADRM1, UNC119B, CCL14, CAPNS2, OR5AC2, RHNO1, ADNP, PPP2R2A, UBE2V2, SLC27A3, HTRA1, MBNL1, MYH1, SSR3, ATP6V0A2, CCL13, NR2F6, ZNF212, THBS1, DISP3, COX18, GDF10, PEAR1, MESP2, CCNO,
LRCH4, ADGRG1, FOXL2, RNF31, TMEM239, KRT32, MYBPH, METTL5, ZNF225, KCNH4, EPHB2, TSPAN4, HLA-E, PTP4A2, FEM1C, TTPAL, SFTPA2, DSCC1, CAMK1G, LRRC58, ANKS6, STRA8, FLT3, CA11, DBNL,
SHLD2, ALOX15B, SWI5, KLHL12, PMVK, ART3, USP17L10, GABRB1, TXNDC11, F2, DSC1, SPINK2, RFC1, PRSS1, ANO8, CA12, EIF2A, CHRNA9, GYPE, SPIN4, REG1B, MATN1, ARSD, S100A1, ZNF621,
PARP4, NAPRT, CSTF2, NFAT5, USH1C, HS3ST6, OR51M1, STC1, TGM3, C1orf216, SFR1, RSPH6A, BMP4, DBF4B, PTGIR, RC3H1, CDKL4, KL, PCDHB11, ZHX2, GALNT13, CPXCR1, TLCD5, STMP1, ZDHHC20,
MSL1, CNTNAP3, H1-2, PKD1L1, LONRF2, SCEL, FBXO42, CCDC47, ZNF561, SMKR1, TTC36, RAG2, TP53TG5, NUP188, INSYN1, ACD, KLHL22, IL10RA, TIPE2, ACTR3B, DRC1, TICAM1, C22orf39, RHOG, CST4,
CIP2A, GIMAP6, FAM187B, AMDHD1, UBE3C, FREM3, USP2, TRABD2B, OR7C2, ZC3HAV1, PIAS1, NOTCH1, CRHR1, YAF2, TBC1D2B, GATAD2A, TXK, GMFG, XPA, VANGL2, MMEL1, OR7D4, UNC13A, EPDR1, SLC11A1,
SIRT4, MAPK6, PITRM1, FH, PPP2CB, CNPPD1, CYB5B, CYP8B1, ADAMTS14, SNX7, KRT80, IL37, CRTC3, WDR54, NCDN, HGH1, SORCS1, SLFN5, CCDC88C, VDR, GXYLT2, CAVIN3, PCDHGA8, ACAD8, DDC,
ZNF451, SPA17, CAPN9, PKD2L2, SPMAP2L, TAS1R1, PDZD11, PPARGC1B, ACTR1B, SLC45A3, ENTPD5, HACD1, BPNT1, SLC52A3, RBM27, C2CD2L, WIZ, SLC5A2, DRC12, CBFB, PAXX, LYSMD1, WIPI1, EIF4H, RALA,
LRIG1, SETD1B, SEC14L3, XDH, WFIKKN2, KRTAP4-6, SIPA1L3, KIFBP, CARD8, GPR156, PLCD1, TMEM158, ANO5

Link: https://depmap.org/portal/cell_line/ACH-000014
